Gene list: T cell differentiation in thymus
Species: Homo sapiens
Database: Harmonizome dataset GO Biological Process Annotations 2025
Description: The process in which a precursor cell type acquires the specialized features of a T cell via a differentiation pathway dependent upon transit through the thymus. (Gene Ontology, GO_0033077)
Link: http://amigo.geneontology.org/amigo/term/GO:0033077
Set type: biological process
Association: gene-biological process associations from curated gene annotations
Measurement: association by literature curation

Genes (15):
RAG2, PTPRC, ADAM17, LIG4, NFATC3, ZFP36L2, RIPK3, FADD, RABL3, ZFP36L1, RAG1, GLI3, CCR6, SHH, PNKD
